Disease: familial cold autoinflammatory syndrome 3
Species: Mus musculus
Database: Alliance of Genome Resources disease annotations
Description: A familial cold autoinflammatory syndrome characterized by autosomal dominant inheritance of development of cutaneous urticaria, erythema and pruritus in response to cold exposure with. FCAS3 has material basis in heterozygous deletion within the PLCG2 gene on chromosome 16q.
Identifier: DOID:0090064
Synonyms: FACU; familial atypical cold urticaria; FCAS3; phospholipase C gamma 2-associated antibody deficiency and immune dysregulation; PLAID; PLCG2-associated antibody deficiency and immune dysregulation
Parent terms: is a autosomal dominant disease; is a familial cold autoinflammatory syndrome; is a urticaria
Evidence codes: IEA electronic annotation

Associated genes (1):
- Plcg2 (phospholipase C, gamma 2): implicated via orthology, IEA based on PLCG2 (Hsa)
